Organism: Rattus norvegicus
Source: Gene Ontology annotations
Aspect: molecular function
Evidence codes: ISO sequence orthology

Genes annotated directly (1):
- Blvrb: enables, ISO

GO term: FMN reductase (NADH) activity
Catalysis of the reaction: FMNH2 + NAD+ = FMN + NADH + 2 H+.
Identifier: GO:0052874
Synonyms: NADH dehydrogenase (FMN) activity
Parent terms: is a FMN reductase [NAD(P)H] activity
